Curated Gene Ontology annotations of one organism
Evidence codes: EXP inferred from experiment; IDA direct assay

bacteriocin immunity (biological process, GO:0030153)
- P38582 (Putative carnobacteriocin-B2 immunity protein): involved in, IDA PMID:7868585

defense response to Gram-negative bacterium (biological process, GO:0050829)
- cclA (Carnocyclin-A): NOT involved in, IDA PMID:18552180

defense response to Gram-positive bacterium (biological process, GO:0050830)
- cclA: involved in, IDA PMID:18552180

symbiont-mediated cytolysis of host cell (biological process, GO:0001897)
- cbnB2 (Bacteriocin carnobacteriocin B2): involved in, IDA PMID:7868585
- cbnBM1 (Bacteriocin carnobacteriocin BM1): involved in, IDA PMID:7868585

beta-galactosidase activity (molecular function, GO:0004565)
- bgaB (Beta-galactosidase BgaB): enables, EXP PMID:10584002

cytoplasm (cellular component, GO:0005737)
- P38582: located in, IDA PMID:7868585

extracellular region (cellular component, GO:0005576)
- cclA: located in, IDA PMID:18552180
- cbnB2: located in, IDA PMID:7868585
- cbnBM1: located in, IDA PMID:7868585

plasma membrane (cellular component, GO:0005886)
- P38582: located in, IDA PMID:7868585

Organism: Carnobacterium maltaromaticum
